# chromatin (part 1 of 2)

Organism: Homo sapiens
Source: Gene Ontology annotations
Aspect: cellular component
Evidence codes: HDA high-throughput direct assay; IBA biological aspect of ancestor; IC inferred by curator; IDA direct assay; IEA electronic annotation; IGI genetic interaction; IMP mutant phenotype; ISA sequence alignment; ISS sequence or structural similarity; NAS non-traceable author statement; TAS traceable author statement

The ordered and organized complex of DNA, protein, and sometimes RNA, that forms the chromosome.

Genes annotated directly (381):
- SKP1: located in, NAS PMID:22325352
- NUCKS1 (nuclear casein kinase and cyclin dependent kinase substrate 1): located in, IDA PMID:26323318; ISS (coincident with SO:0000167); IEA
- PARP1 (poly(ADP-ribose) polymerase 1): is active in, IDA PMID:30675909; IDA PMID:34874266 | located in, IDA PMID:35013556
- DVL3: located in, IDA (coincident with SO:0000167) PMID:21880741
- TCF4: is active in, IBA | located in, IDA (coincident with SO:0000167) PMID:21880741; ISA
- YY1: is active in, IBA | located in, IEA
- KDM2B: located in, NAS PMID:22325352
- STAG2: is active in, IBA | located in, IDA PMID:16682347
- OBI1: is active in, IBA | located in, IDA PMID:31160578
- FAM120A: located in, IDA PMID:37595559
- FANCD2: located in, NAS PMID:19965384
- SIRT1: located in, IDA PMID:17505061; IDA PMID:22956909; IEA
- CSNK2B: is active in, IDA PMID:31341047 | located in, NAS PMID:22325352
- ANKRD17: located in, IDA PMID:19150984
- WAPL: located in, IDA PMID:17113138; IDA PMID:19696148; IEA
- PPP2CA: is active in, IDA PMID:33243860; IDA PMID:34004147
- E2F6: located in, NAS PMID:22325352; ISA
- RELB (RELB proto-oncogene, NF-kB subunit): located in, IDA (part of T cell) PMID:23729669; ISA
- ARRB1: located in, IDA PMID:16325578
- BUD31: located in, IDA PMID:25091737
- RUNX2: located in, ISS; ISA
- PHOX2A: located in, IDA PMID:16280598; ISA
- DDX11: located in, IDA PMID:17105772
- AKAP8L: located in, IDA PMID:11034899
- FANCI: located in, NAS PMID:19965384
- TOX4: located in, IDA PMID:20516061
- TFDP1: located in, NAS PMID:22325352; ISA
- BCOR: located in, NAS PMID:22325352
- SMARCA4: is active in, IBA | located in, IDA PMID:12065415; NAS PMID:12192000; IDA PMID:15774904; HDA PMID:16217013; 1 more
- H1-0: located in, IDA PMID:19882353
- KMT2E: located in, IDA (existence overlaps mitotic interphase) PMID:23798402
- ESCO2: is active in, IBA | located in, IDA PMID:19907496
- HNRNPK: located in, IDA PMID:20371611; IDA PMID:33174841
- HIF1A: located in, IDA PMID:19782034; ISA
- SP1: located in, IDA PMID:15831516; IDA (part of T cell) PMID:19307576; IDA (coincident with SO:0000167) PMID:21659522; IDA (coincident with SO:0000167) PMID:27030318; 2 more
- SMARCC1: located in, NAS PMID:12192000; HDA PMID:16217013; NAS PMID:29374058
- BCL7B: located in, NAS PMID:12192000; NAS PMID:29374058
- COPS9: located in, IDA PMID:26456823
- STAG1: is active in, IBA | located in, IDA PMID:16682347; IEA
- TCF12: is active in, IBA | located in, IDA (part of embryonic stem cell) PMID:21828274; ISA
- ASF1A: is active in, IBA | located in, IDA PMID:14718166
- JAK2: is active in, IDA PMID:19783980
- NRIP1: located in, IDA PMID:15831516
- UPF1: located in, IDA PMID:16488880
- PHF14: located in, IDA PMID:23688586
- TCF7L2 (transcription factor 7 like 2): is active in, IBA | located in, IDA PMID:19443654
- PARK7: located in, IDA PMID:16731528
- SHLD3: located in, NAS PMID:29656893
- SET: is active in, IBA | located in, NAS PMID:16818237
- HLTF: is active in, IDA PMID:39142279; IDA PMID:40680746
- GABPA: located in, IDA PMID:22306510; ISA
- BRD9: located in, NAS PMID:29374058
- KLF4: located in, IDA PMID:21539536; IEA; ISA
- CASZ1: located in, IDA PMID:27693370
- ZFY: located in, ISS PMID:32406922
- PAX4: is active in, ISS | located in, ISA
- RING1: located in, NAS PMID:22325352; NAS PMID:34680880
- TBP: is active in, IDA PMID:27007846 | located in, IDA (coincident with SO:0001668; existence overlaps cellular response to UV) PMID:24289924
- BRD7: located in, NAS PMID:12192000
- ARX: is active in, IDA PMID:22194193 | located in, ISA
- CBX8: is active in, IBA | located in, IDA PMID:19636380; NAS PMID:34680880
- H1-5: located in, IDA PMID:19882353; IDA PMID:22956909; IEA
- SS18: located in, NAS PMID:29374058
- PRMT5: located in, IDA PMID:33376131
- SETDB1: is active in, IDA PMID:27732843; IDA PMID:29234025
- TGM2: located in, IDA PMID:9575137
- HDAC2: located in, HDA PMID:16217013
- MAD2L2 (mitotic arrest deficient 2 like 2): located in, NAS PMID:29656893
- ZMYND8: located in, IDA PMID:25593309; IDA PMID:26655721; IDA PMID:27732854; IDA PMID:30134174; 1 more
- ANP32A: located in, NAS PMID:16818237
- PCGF5: located in, NAS PMID:22325352
- EOMES: is active in, IBA | located in, IEA
- IRF2: is active in, IDA PMID:39013473 | located in, ISA
- MGA (MAX dimerization protein MGA): is active in, IBA | located in, NAS PMID:22325352; ISA
- CREB3L1: located in, IDA (coincident with SO:0001669) PMID:27121396; ISA
- RHNO1: is active in, IDA PMID:25602520
- NPM2 (nucleophosmin/nucleoplasmin 2): located in, IDA PMID:12714744
- TREX1: located in, NAS PMID:16818237
- ASF1B: is active in, IBA | located in, IDA PMID:14718166; IEA
- NR1H4: located in, IC PMID:27471003; ISA
- DPF3: located in, NAS PMID:12192000
- AFF1: located in, IDA PMID:41062835
- BCORL1: located in, NAS PMID:22325352
- SMAD4: located in, IDA (part of endoderm; part of embryonic stem cell) PMID:21828274; ISA
- TRIM28: located in, IDA PMID:41109928; IEA
- SRPK2: located in, IDA PMID:28076779
- NCOR2: is active in, IBA | located in, IDA (coincident with SO:0000167; part of cellular response to estrogen stimulus) PMID:20388878; IEA
- E2F4: located in, IDA (coincident with SO:0000167) PMID:21454377; IEA; ISA
- MAU2: is active in, IBA | located in, IDA PMID:16682347; IEA
- FOXD3: located in, IDA PMID:22306510; ISA
- PPARGC1A: located in, IC PMID:27471003
- CHMP2A: located in, IDA (existence overlaps mitotic anaphase B) PMID:28242692
- L3MBTL2: located in, NAS PMID:22325352
- TAF1: located in, IDA (exists during cellular response to steroid hormone stimulus; coincident with SO:0001668; exists during cellular response to steroid hormone stimulus; coincident with SO:0000165) PMID:20181722; IDA (coincident with SO:0001668; existence overlaps cellular response to UV; existence overlaps cellular response to UV; coincident with SO:0000315) PMID:24289924
- ARID1A (AT-rich interaction domain 1A): located in, NAS PMID:12192000; IDA PMID:17363140
- HNRNPL: located in, IDA PMID:33174841
- HPF1 (histone PARylation factor 1): located in, IDA PMID:27067600
- SMAD5: is active in, NAS PMID:9759503 | located in, ISA
- PPP4R2: located in, IDA PMID:18614045
- APEX1: located in, NAS PMID:16818237
- RNF2: located in, NAS PMID:22325352; NAS PMID:34680880
- FBH1: located in, IDA PMID:23319600
- H1-7: located in, ISS PMID:15710904
- APTX: located in, IDA PMID:15044383; IDA PMID:20008512
- PCGF3: located in, NAS PMID:22325352
- FANCA: located in, IDA PMID:22343915
- USF1: located in, IDA (coincident with SO:0000167) PMID:27141965; ISA
- ACTL6A: located in, NAS PMID:12192000; HDA PMID:16217013; NAS PMID:29374058
- ZNF827: located in, IDA PMID:33174841
- DFFA: is active in, IBA | located in, IDA PMID:19882353
- MPHOSPH8 (M-phase phosphoprotein 8): is active in, IDA PMID:39013473; IDA PMID:39489739
- HNRNPC: located in, HDA PMID:16217013
- L3MBTL1: located in, IDA PMID:18408754
- PRAME: located in, IDA PMID:21822215
- DDB2: is active in, ISS PMID:33937266
- SPI1: located in, IDA PMID:15304486; IEA; ISA
- RYBP: located in, NAS PMID:22325352
- RAN: located in, IDA PMID:1961752
- XRCC1: located in, IDA (existence overlaps response to oxidative stress) PMID:28002403
- SIN3A: is active in, IBA | located in, IEA
- SMARCC2: located in, NAS PMID:12192000; HDA PMID:16217013
- MYC: is active in, IDA PMID:30158517 | located in, IMP (coincident with SO:0000167) PMID:12837246; ISA
- DPF1: located in, NAS PMID:12192000
- CDK2AP1: located in, IDA PMID:20523938
- FANK1: located in, IDA PMID:20978819
- BMI1: located in, NAS PMID:22325352; NAS PMID:34680880
- TCF3: is active in, IBA | located in, IDA (part of embryonic stem cell) PMID:21828274; ISA
- NR1H3: located in, IDA PMID:18511497; ISA
- CBX1: located in, IDA PMID:11101528
- SPIN1: is active in, ISS; IEA
- HAND2 (heart and neural crest derivatives expressed 2): located in, IDA PMID:16280598; IDA (part of cardiac muscle cell; coincident with SO:0001158; part of cardiac muscle cell; coincident with SO:0001158; part of cardiac muscle cell) PMID:24161931
- EHMT1: is active in, ISS; IBA
- SMARCD1: located in, NAS PMID:12192000; NAS PMID:29374058
- BANF1: located in, IDA PMID:31796734
- GATA5: located in, ISS (coincident with SO:0000170); IEA; ISA
- RXRA: is active in, IDA PMID:9267036 | located in, IDA PMID:18511497; IDA PMID:25592151; ISA
- BICRAL: located in, NAS PMID:29374058
- CSNK2A1: located in, NAS PMID:22325352
- ARID1B: located in, NAS PMID:12192000
- PCGF6: located in, NAS PMID:22325352
- HLCS: located in, IDA PMID:14613969
- MCM7: located in, TAS PMID:8798650
- CTNNB1 (catenin beta 1): is active in, ISS (part of hippocampal neuron)
- ZBTB16: is active in, ISS (part of group 3 innate lymphoid cell)
- SLF2: located in, IDA PMID:24561620
- H3C1: is active in, IDA PMID:14718166
- ORC3: located in, IDA PMID:31160578
- CBX4: located in, NAS PMID:34680880
- KLF2: located in, IMP (coincident with SO:0000167; coincident with SO:0000167) PMID:22327366; ISA; IEA
- TAL1 (TAL bHLH transcription factor 1, erythroid differentiation factor): located in, IDA PMID:20855495; ISA
- ZNF800 (zinc finger protein 800): is active in, IDA PMID:37883554
- ACTL6B: located in, NAS PMID:12192000; NAS PMID:29374058
- CDK4: located in, IDA PMID:18827403
- JUND (JunD proto-oncogene, AP-1 transcription factor subunit): located in, TAS PMID:1903194; ISA
- POGZ: located in, IDA PMID:20562864
- MAF: located in, TAS PMID:9616139; ISA
- FANCE (FA complementation group E): located in, IDA PMID:22343915
- CENPF: located in, NAS PMID:9891037
- SMARCD3: located in, NAS PMID:12192000; IDA PMID:17363140
- IPO4: located in, IDA PMID:14718166
- SRPK1: located in, IDA PMID:28076779
- FIZ1: located in, ISS (part of retina); IEA
- ZFX: located in, IDA PMID:24831540
- CHD4: is active in, IBA | located in, HDA PMID:16217013
- NCOR1: is active in, IBA | located in, IDA PMID:17505061; IDA (coincident with SO:0000167; part of cellular response to estrogen stimulus) PMID:20388878
- MACROH2A2: located in, IDA PMID:19734898; IEA
- EP300: is active in, IDA PMID:21084751
- SUV39H1: is active in, IDA PMID:18004385
- CSNK2A2: located in, NAS PMID:22325352; IEA
- PPP4R3B: located in, IDA PMID:18614045
- TNRC18: is active in, IDA PMID:37938770
- EHMT2: is active in, IDA PMID:11316813; IBA | located in, IDA PMID:19144645
- BICRA: located in, NAS PMID:29374058
- ARMC5: is active in, IDA PMID:39667934
- JUN: is active in, IDA PMID:31341047 | located in, ISA
- KDM1A: is active in, IDA PMID:27292636; IBA | located in, IDA PMID:17277772; IEA; ISS PMID:20833138
- ESCO1: is active in, IBA | located in, IDA PMID:19907496
- DPF2: located in, NAS PMID:12192000; HDA PMID:16217013; IDA PMID:28533407
- MORC3: is active in, IDA PMID:34759314
- HAT1 (histone acetyltransferase 1): located in, IDA PMID:14718166
- SMARCE1: located in, NAS PMID:12192000; HDA PMID:16217013
- ILK: located in, IDA PMID:17420447
- PPP1R10: is active in, IDA PMID:39603239; IDA PMID:39603240; IBA | located in, ISS; IEA
- HDAC4: is active in, IDA PMID:31127039
- PDX1: is active in, IDA (part of pancreatic B cell) PMID:15862113 | located in, ISA
- XPC (XPC complex subunit, DNA damage recognition and repair factor): is active in, ISS PMID:33937266
- ZNF385A: located in, IDA PMID:17719541
- GATA3 (GATA binding protein 3): located in, IDA PMID:20855495; ISA
- ESR1: is active in, IBA | located in, IDA PMID:15831516; IDA (coincident with SO:0000167; part of cellular response to estrogen stimulus) PMID:20388878; IDA PMID:21131358; ISA
- HIF3A: located in, IDA PMID:31768607; ISA
- CCAR2 (cell cycle and apoptosis regulator 2): located in, IDA PMID:23352644
- PHF10: is active in, IBA | located in, NAS PMID:12192000
- PHOX2B: located in, IDA PMID:16280598; ISA
- PRDM16: is active in, ISS
- SDR16C5: located in, IDA PMID:16691198
- YAF2: located in, NAS PMID:22325352
- THAP5: located in, IDA PMID:21110952
- SOX18: located in, IDA PMID:22292085; ISA
- PHC3: located in, NAS PMID:34680880
- TP63 (tumor protein p63): is active in, IBA | located in, IDA PMID:22521434; ISA
- CRX: located in, ISS (part of retina); ISA
- PPP2R1A: is active in, IDA PMID:33243860; IDA PMID:34004147
- LEMD2: located in, IDA (existence overlaps mitotic anaphase) PMID:28242692
- NCOA1: located in, IDA PMID:15831516; IDA PMID:17363140; ISA
- VRK1 (VRK serine/threonine kinase 1): located in, IDA PMID:35390161
- MSL2: is active in, IDA PMID:21726816; IDA PMID:30930284
- IRF7: is active in, IDA PMID:11473119 | located in, ISA
- ZNF618: located in, IDA PMID:27129234
- DDX23: located in, IDA PMID:28076779
- EIF3E: located in, NAS PMID:17468741
- MEN1: is active in, IBA | located in, IDA (coincident with SO:0000167) PMID:12837246; IDA PMID:12874027
- POLA1: located in, IDA PMID:9815285
- MLXIPL: is active in, IDA PMID:21084751 | located in, ISA
- WDR82: located in, IDA PMID:20516061
- SPRTN: located in, IDA PMID:27852435; IDA PMID:27871365; IDA PMID:27871366; IDA PMID:32649882
- STAT1: located in, IDA PMID:18035482; ISA
- STAT2: is active in, IC PMID:31127039 | located in, ISA
- TIMELESS: located in, IDA PMID:17102137
- IRF3: is active in, IDA PMID:8524823 | located in, ISA
- MYCN: located in, TAS PMID:3796607; ISA
- SETD1A: located in, IDA (coincident with SO:0000167) PMID:27141965
- NR1D1: located in, IDA PMID:18511497; ISA
- SLX4: located in, IDA PMID:19596235
- NEDD4: located in, IDA PMID:17996703
- BCL7C: located in, NAS PMID:12192000; NAS PMID:29374058
- FAM47E: is active in, IBA | located in, IDA PMID:33376131
- TASOR2: is active in, IDA PMID:39013473; IDA PMID:39489739
- BPTF: located in, IDA (coincident with SO:0000167) PMID:27141965
- FAM120A2P: is active in, IDA PMID:37595559
- UBR5: located in, IDA PMID:37478846
- CBX6: is active in, IBA | located in, NAS PMID:34680880
- BRD2: is active in, IDA PMID:17848202; IDA PMID:20048151; IDA PMID:20709061; IBA
- PRDM10: is active in, IDA PMID:36440963 | located in, IDA PMID:31143550
- PAX6: located in, IDA PMID:20592023; IEA; ISA
- IRF1: located in, IDA PMID:18035482; ISA
- FAM111A: is active in, IBA | located in, IDA PMID:24561620
- ARK2N: is active in, IDA PMID:31341047
- IST1: located in, IDA (existence overlaps mitotic anaphase B) PMID:28242692
- NFKB1: is active in, IC PMID:34721373; IDA PMID:8413223 | located in, ISA
- SPIN4: located in, IDA PMID:36927955
- KMT5A: is active in, IDA PMID:27338793
- SIRT6: is active in, IDA PMID:23892288; IDA PMID:27043296; IDA PMID:27912097; IDA PMID:30374165; 2 more | located in, IDA PMID:26456828
- RAD54L2: located in, IDA PMID:39028815
- FANCB: located in, IDA PMID:22343915
- RFX3: located in, IDA PMID:20413507; IEA; ISA
- FANCG (FA complementation group G): located in, IDA PMID:22343915
- KAT5: is active in, IDA PMID:29335245; IDA PMID:33076429
- ZEB2: located in, IDA (coincident with SO:0000167) PMID:20516212; ISA
- GLYR1: is active in, IDA PMID:30970244; IBA
- THAP7 (THAP domain containing 7): located in, IDA PMID:15561719
- DSCC1: is active in, IBA | located in, IDA PMID:16682347; IDA PMID:19907496
- ZNF711: located in, ISS PMID:32406922
- NELFE: is active in, IDA PMID:14701750; IDA PMID:27256882; IEA
- TP53: is active in, IBA | located in, IDA PMID:15710329; IDA PMID:17805299; IDA PMID:22521434; IDA PMID:23629966; 3 more
- H1-1 (H1.1 linker histone, cluster member): is active in, IDA PMID:11130728 | located in, IDA PMID:19882353; IEA
- SUV39H2: located in, IDA PMID:10949293
- SMC3: located in, IDA PMID:16682347; IDA PMID:19907496
- MBD2: located in, HDA PMID:16217013; IDA PMID:20523938; IDA (coincident with SO:0000170) PMID:23770133; IEA
- EBF4: located in, IDA PMID:35939714; ISA
- CHAF1A: is active in, IBA | located in, IDA PMID:14718166; IDA PMID:9614144
- UHRF1: is active in, IDA PMID:23022729; IDA PMID:24013172; IDA PMID:27595565; IDA PMID:30104358 | located in, IDA PMID:17673620; ISS; IEA
- SMARCA2: is active in, IBA | located in, IDA PMID:12065415; NAS PMID:12192000; NAS PMID:29374058
- HIRA: is active in, IBA | located in, IDA PMID:14718166; IEA
- TIPIN: located in, IDA PMID:17102137
- PDS5A: is active in, IBA | located in, IDA PMID:16682347
- PPHLN1: is active in, IDA PMID:39013473; IDA PMID:39489739
- CENPS: located in, IDA PMID:20347429
- DFFB: located in, IDA PMID:19882353; IDA PMID:22253444
- PINK1: located in, IDA PMID:24798695
- PHC2: located in, NAS PMID:34680880
- FAAP100: located in, IDA PMID:22343915
- ORC5: located in, IDA PMID:31160578
- EZH2 (enhancer of zeste 2 polycomb repressive complex 2 subunit): located in, IDA PMID:19734898
- PCGF1: located in, NAS PMID:22325352
- MBD3: located in, HDA PMID:16217013; IEA
- FOXH1: located in, IDA (part of endoderm; part of embryonic stem cell) PMID:21828274; ISA
- CBX2: located in, NAS PMID:34680880
- HMGB2: located in, NAS PMID:16818237; ISS; IEA
- FIGNL1: is active in, IDA PMID:38597669; IDA PMID:39636933
- MAX: located in, IDA (coincident with SO:0000167) PMID:12837246; NAS PMID:22325352; ISA
- TRPS1: located in, IDA (coincident with SO:0000167) PMID:21673316
- RARG: located in, IDA PMID:21131358; ISA
- RPA2: located in, IDA PMID:10336450
- ATF2: located in, IDA (part of T cell) PMID:23729669; ISA
- PRKDC: is active in, IDA PMID:29478807
- CAMTA2: located in, IDA PMID:16678093
- PPP4C: located in, IDA PMID:18614045
- KLHDC3: located in, IDA PMID:12606021; IEA
- MXD1: located in, IDA (coincident with SO:0000167) PMID:12837246; ISA
- CREBBP: located in, IDA PMID:21539536
- KDM1B: is active in, IDA PMID:30970244
- SMARCB1: located in, NAS PMID:12192000; HDA PMID:16217013
- RARA: is active in, IDA PMID:2825025 | located in, IDA PMID:17363140; IDA PMID:21131358; ISA
- SRSF1: is active in, IDA PMID:19561594
- AUTS2: located in, NAS PMID:22325352
- BCL7A: located in, NAS PMID:12192000; NAS PMID:29374058
- LOXL2: located in, IDA PMID:27735137
- PGR: is active in, IDA PMID:37478846; IBA | located in, ISA
- ACTB: located in, NAS PMID:12192000; HDA PMID:16217013; NAS PMID:29374058
- RELA: is active in, IC PMID:1406630; IDA PMID:1406630; IDA (part of macrophage) PMID:38114488; IDA PMID:8413223 | located in, IDA PMID:21343296; IGI with IL32 (part of T cell) PMID:23729669; IDA (coincident with SO:0000170; existence overlaps cellular response to glucose stimulus) PMID:26268439; IEA; 1 more
- WBP2: located in, IDA PMID:23233354
- NME1: located in, NAS PMID:16818237
- FER: located in, IDA PMID:1990274
- RAD51AP1: located in, IDA (existence overlaps DNA damage response) PMID:26323318
- MACROH2A1: located in, IDA PMID:19734898; IDA PMID:22194607; IDA PMID:24071584; IEA
- NASP: located in, IDA PMID:14718166
- NR0B2: located in, IDA PMID:27471003; ISA
- AR: is active in, IBA | located in, IDA PMID:17277772; IDA PMID:17505061; ISA
- TBXT: is active in, IBA | located in, IDA PMID:21632880; ISA
- ZNF76: is active in, IDA PMID:15280358
- SFPQ: located in, IDA PMID:16731528
- ARID2: located in, NAS PMID:12192000
- NACC2: located in, IDA PMID:22926524
- FANCM: located in, IDA PMID:20347429
- BRD3: is active in, IDA PMID:32895492; IBA
- MTA2 (metastasis associated 1 family member 2): located in, HDA PMID:16217013
- SMAD3 (SMAD family member 3): located in, IDA (part of endoderm; part of embryonic stem cell) PMID:21828274; ISA
- USP44: is active in, ISS PMID:33937266
- TAF4: located in, IDA (coincident with SO:0001668; existence overlaps cellular response to UV) PMID:24289924
- RAD51: located in, IDA PMID:25585578; IDA (existence overlaps DNA damage response) PMID:26323318
- CBX7: located in, IDA PMID:19636380; NAS PMID:34680880
- KLF1: located in, IDA PMID:21539536; ISA; IEA
- HMGN1: located in, TAS PMID:8047885; IEA
- JUNB (JunB proto-oncogene, AP-1 transcription factor subunit): located in, TAS PMID:2513129; ISA
- KDM4C: is active in, IBA | located in, IDA PMID:17277772
- CENPX: located in, IDA PMID:20347429
- AHCTF1: located in, IDA PMID:17098863
- SMARCD2: located in, NAS PMID:12192000; HDA PMID:16217013
- COPS5: located in, IDA PMID:20978819
- USP3: located in, IDA PMID:17980597
- EGR1 (early growth response 1): located in, IDA (part of T cell) PMID:19307576; ISA
- SNAI2: located in, IDA PMID:16707493; IDA PMID:19756381
- FAAP24: located in, IDA PMID:20347429
- LDB1: located in, IDA PMID:20855495
- SIRT7: is active in, IBA | located in, IDA PMID:30944854; IEA
- FAAP20: located in, IDA PMID:22343915
- TAF5: located in, IDA (coincident with SO:0001668; existence overlaps cellular response to UV) PMID:24289924
- SMCR8: located in, IDA (coincident with ULK1) PMID:28195531
- CCND2: located in, IDA PMID:18827403
- FANCF (FA complementation group F): located in, IDA PMID:22343915
- SHLD1: located in, NAS PMID:29656893
- AURKB: is active in, IDA PMID:21511733
- PBRM1: located in, NAS PMID:12192000
- SMAD2: located in, IDA (part of endoderm; part of embryonic stem cell) PMID:21828274; ISA
- MUC1: located in, IDA PMID:15710329
- INTS6: is active in, IDA PMID:34004147
- MCM2: located in, IDA PMID:16899510; TAS PMID:8798650
- RBBP4: located in, IDA PMID:14718166; HDA PMID:16217013; IDA PMID:9614144
- GATAD2B: located in, HDA PMID:16217013
- TBX6: is active in, IBA | located in, IEA; ISA
- MTBP: located in, IDA PMID:21274008
- H1-3: located in, IDA PMID:19882353; IEA
- CTPS1: is active in, IDA PMID:40240600
- NCOA3: is active in, IDA PMID:9267036 | located in, IDA PMID:15831516; ISA
- OIP5: is active in, IBA | located in, IDA PMID:17284516
- SMAD1: is active in, IDA PMID:8653785 | located in, ISA
- PCGF2: located in, IDA PMID:19636380; NAS PMID:22325352; NAS PMID:34680880; IEA
- PCNA: located in, IDA PMID:23277426
- CHAF1B: located in, IDA PMID:14718166; IDA PMID:9614144
- STAT3: located in, IDA PMID:16835372; ISA
- E2F1: located in, IDA (coincident with SO:0000167; coincident with SO:0000167) PMID:21454377; IEA; ISA
- NFATC1: located in, IDA PMID:15304486; ISA
- INTS8: is active in, IDA PMID:34004147
- PARPBP: is active in, IBA | located in, IDA PMID:22153967
- TLE3: is active in, IDA PMID:23473036; ISS
- HDAC1: located in, HDA PMID:16217013; IDA PMID:16731528; IDA PMID:22926524; IDA PMID:23629966; 2 more
- VDR: is active in, IDA PMID:12016314 | located in, ISA
- HTRA2: located in, IDA PMID:24798695
- CHMP7: located in, IDA (existence overlaps mitotic anaphase B) PMID:28242692
- CDCA5: is active in, IBA | located in, ISS; IEA
- POLR1A: part of, IMP PMID:23782956
- FOXO1: is active in, IEA | located in, ISA
- PHC1: located in, NAS PMID:34680880
- FANCL (FA complementation group L): located in, IDA PMID:22343915
- HSF4: located in, IDA PMID:8972228; ISA
- SHLD2: located in, NAS PMID:29656893
- FANCC: located in, IDA PMID:22343915
- CBX3: located in, IDA PMID:11101528
- RCC1: located in, IDA PMID:12121620; IDA PMID:15014043
- TMPO: located in, IDA PMID:17284516
- PDS5B: is active in, IBA | located in, IDA PMID:16682347

Genes annotated directly: located in, ISA (603):
HOXC11, CREBL2, HOXB4, ZFHX3, TLX3, MLX, CSRNP3, SOX1, PPARG, FOXJ2, HMX3, ELF1, HOXB8, ZNF580, FOXL1, EBF3, E2F3, HOXA2, ATOH8, MAFF, ATF6B, TFDP3, TLX2, CREM, FOSL1,
MSX1, PAX9, MESP2, HOPX, EVX1, ZBTB43, FLI1, HDX, BSX, TFAP2A, FOXD1, HOXD3, NR4A3, NFATC4, FOXK1, BHLHE22, NKX2-2, MXD4, ATF6, TSHZ1, HOXB9, LYL1, LHX4, ADNP2, PTF1A,
ASCL1, HOXC10, POU4F3, PBX4, NKX2-1, FOXN2, ST18, TGIF2, GSX1, PAX1, HOXD13, POU3F4, FOXP2, BHLHE23, FOXG1, ARNT, THAP11, NFIA, SOX2, SPDEF, NR0B1, GBX2, CUX1, GRHL1, PBX1,
SP3, TEAD4, USF2, NPAS4, NFIL3, HSFY1, MEOX2, EGR2, SOX14, FOXD4L5, ETV1, POU6F1, NKX2-8, GCM2, POU3F3, SOX6, NCOA2, IRF4, MYCL, MEF2B, HES3, GSC, POU6F2, LMX1B, VAX2,
MYF6, MAFK, NKX6-1, BMAL1, CREB3L3, SP5, RORB, HOXA7, ALX3, DMBX1, TGIF2LY, TCFL5, BARHL2, NFIC, NKX6-2, HOXC8, ASCL3, ASCL2, BBX, RFX4, MYF5, MSC, ATOH1, MEIS1, E2F7,
IRX2, NRL, ERF, ZBTB8B, NR2F6, PRRX1, REL, HOXD11, RHOXF2, ONECUT1, RFX8, LHX5, FOXD4L6, CEBPE, RBPJ, EMX2, NFIB, TFCP2, SIM1, FOXF2, BHLHE41, TWIST1, MYT1, DMRTB1, GATA6,
IRX5, SPIC, ZNF396, STAT4, HOXA6, FOXE1, KLF10, DUX4L7, HOXC13, ETV5, ONECUT2, HOXA3, FOXP4, KLF9, HEYL, JDP2, MSX2, RHOXF1, NFYB, BHLHA15, SIX2, IRF5, NEUROD2, NKX3-1, RBPJL,
SIX6, BHLHE40, LHX6, VSX2, HOXA1, MEIS2, CREB3L4, FOXO3, TEAD3, SP8, DMRTC2, NFE2L3, FOXO4, IRF8, ZHX3, HOMEZ, TFDP2, HAND1, ZGPAT, SOX17, NKX1-1, DMRT2, SHOX2, SHOX, MXD3,
HOXC4, ZFHX2, SOHLH2, PROX1, TFEC, MSGN1, SIX5, ZBTB33, PAX8, FOXS1, GRHL3, CEBPA, HES2, SCX, ZBED6, HES6, RORC, ZHX2, MEOX1, ALX1, HOXB13, FOXK2, NR4A2, ZBED3, HSF1,
NEUROG1, NR1D2, DLX3, NEUROD4, STAT5B, HBP1, SIX3, POU5F1B, E2F2, FOXP1, OVOL3, TCF15, NFAT5, FOXI2, MESP1, RXRB, CSRNP2, CLOCK, HOXD1, ZSCAN1, RARB, SOX13, ELF4, SOX5, ZC3H8,
ARGFX, AEBP2, DDIT3, RFX2, TFEB, FOXA3, KLF5, MKX, POU2F3, NKX2-5, CREBZF, HLX, RFX7, VAX1, SOX9, CEBPD, THRA, DMRT3, FOXF1, DMRTA2, NFIX, ZBTB5, NFATC3, HSFX3, ATF4,
IRX1, HOXA13, FOXD4L3, GMEB2, PROP1, FOXB2, BMAL2, DUX4L4, HSFX1, NPAS2, AHR, FOXR2, NOBOX, POU3F2, RFX6, FOS, ESX1, HOXB3, PBX2, TEAD2, TFAP2D, GBX1, HES5, BARX1, OLIG2,
ETV6, POU5F2, PKNOX1, IRF6, SOHLH1, FOXN4, ELK4, NR2E1, ONECUT3, TFAP4, NPAS1, NFE2L1, TCF23, NANOG, ZNF174, NHLH1, SOX8, NKX2-6, MEF2C, ZBED4, PRRX2, ETS1, MNT, FOXB1, ZBTB34

Identifier: GO:0000785
Parent terms: is a cellular anatomical structure; part of chromosome
Child terms with annotated genes: histone acetyltransferase complex (100); nucleosome (98); euchromatin (59); heterochromatin (90); perichromatin fibrils (7); nucleolar chromatin (1); Swi5-Sfr1 complex (2); HULC complex (5); Set3 complex (2); FACT complex (4); dosage compensation complex (1); CENP-A containing chromatin (5); Rpd3L-Expanded complex (2); SWI/SNF superfamily-type complex (96); Sin3-type complex (22)
